Set: MP_ANTERIOR_SUBCAPSULAR_CATARACT
Species: Mus musculus
Database: MSigDB 2026.2.Mm, Mammalian Phenotype Ontology
Description: a lens opacity localized beneath the anterior lens capsule
Exact source: MP:0010252

Members (5):
- Bmp4 (bone morphogenetic protein 4)
- Col4a1 (collagen, type IV, alpha 1)
- Dmd (dystrophin, muscular dystrophy)
- Loxl1 (lysyl oxidase-like 1)
- Rgn (regucalcin)
